# regulation of protein deacetylation

Organism: Homo sapiens
Source: Gene Ontology annotations
Aspect: biological process
Evidence codes: IDA direct assay

Any process that modulates the rate, frequency, or extent of protein deacetylation, the removal of an acetyl group from a protein amino acid. An acetyl group is CH3CO-, derived from acetic [ethanoic] acid.

Genes annotated directly (1):
- CCAR2 (cell cycle and apoptosis regulator 2): involved in, IDA PMID:21030595

Further genes annotated to more specific terms (16):
BEX4, BRMS1, DR1, EP300, FRY, KAT14, KAT2A, MBIP, NNMT, SGF29, TADA2A, TADA3, TPPP, WDR5, YEATS2, ZZZ3

Identifier: GO:0090311
Synonyms: regulation of protein amino acid deacetylation
Parent terms: is a regulation of protein modification process
Regulates: regulates protein deacetylation
Child terms with annotated genes: regulation of tubulin deacetylation (14); positive regulation of protein deacetylation (2)
